HSPE1 (Homo sapiens): relations recorded in curated interaction databases

HSPE1 interacts with AAR2 (BioGRID) [PMID 28515276]; AARS2 (BioGRID) [PMID 34079125]; ABAT (BioGRID) [PMID 26344197]; ABCE1 (BioGRID) [PMID 25659154]; ABL1 (IntAct/BioGRID) [PMID 25852190]; ACAD9 (BioGRID) [PMID 32877691]; ACAT1 (BioGRID) [PMID 31536960]; ACAT2 (BioGRID) [PMID 26344197]; ADSS2 (BioGRID) [PMID 22863883]; AHSA1 (BioGRID) [PMID 26344197]; AIFM1 (IntAct/BioGRID) [PMID 29568061]; AKR1B1 (BioGRID) [PMID 26344197]; ALDH2 (BioGRID/HPRD) [PMID 12387818, 18319262]; ALDH6A1 (BioGRID) [PMID 26344197]; ALDOA (BioGRID) [PMID 26344197]; ANP32B (BioGRID) [PMID 24981860]; ANXA5 (BioGRID) [PMID 24981860]; APLP1 (IntAct/BioGRID/HPRD) [PMID 16169070]; APTX (IntAct/BioGRID) [PMID 24981860]; ARHGAP11A (BioGRID) [PMID 32203420]; ARHGAP24 (IntAct/BioGRID) [PMID 32203420]; ARHGAP36 (BioGRID) [PMID 32203420]; ARHGAP39 (BioGRID) [PMID 32203420]; ARID3A (IntAct/BioGRID) [PMID 24981860]; ARID3B (BioGRID) [PMID 24981860].
HSPE1 interacts with ARL1 (BioGRID) [PMID 35844135]; ARL10 (BioGRID) [PMID 35844135]; ASS1 (BioGRID) [PMID 35271311]; ATF2 (IntAct/BioGRID) [PMID 22304920]; ATG16L1 (BioGRID) [PMID 30196744]; ATG5 (IntAct) [PMID 17353931]; ATXN3 (BioGRID) [PMID 30455355]; AUH (BioGRID) [PMID 32877691]; BAP1 (BioGRID) [PMID 35446349]; BASP1 (BioGRID) [PMID 24981860]; BIRC3 (BioGRID) [PMID 30948266]; BMI1 (IntAct) [PMID 34316702]; C1QBP (BioGRID) [PMID 32877691]; CALM1 (BioGRID) [PMID 24981860]; CALM2 (BioGRID) [PMID 24981860]; CALM3 (BioGRID) [PMID 24981860]; CALR (BioGRID) [PMID 24981860]; CAPZB (BioGRID) [PMID 35271311]; CASP3 (BioGRID/HPRD) [PMID 10205158]; CAT (BioGRID) [PMID 26344197]; CBL (BioGRID) [PMID 36470425]; CBS (BioGRID) [PMID 26344197]; CBX3 (BioGRID) [PMID 22863883]; CCNF (BioGRID) [PMID 33729478]; CCT2 (BioGRID) [PMID 26344197].
HSPE1 interacts with CCT3 (BioGRID) [PMID 26344197]; CCT4 (BioGRID) [PMID 26344197]; CCT5 (BioGRID) [PMID 26344197]; CD274 (BioGRID) [PMID 32941674]; CDK2 (BioGRID) [PMID 21319273]; CFL1 (BioGRID) [PMID 26344197]; CFTR (IntAct/BioGRID) [PMID 26618866, 29924966, 36012204]; CHMP4A (BioGRID) [PMID 22863883]; CKB (BioGRID) [PMID 24981860, 26344197]; CKMT1A (BioGRID) [PMID 26344197]; CKMT1B (BioGRID) [PMID 26344197]; CKMT2 (BioGRID) [PMID 26344197]; CLPP (BioGRID) [PMID 31056398, 32628020]; CLPX (BioGRID) [PMID 26344197]; CLTB (BioGRID) [PMID 26344197]; COQ2 (IntAct/BioGRID) [PMID 29128334]; COX8A (BioGRID) [PMID 34079125]; CRMP1 (IntAct/BioGRID/HPRD) [PMID 16169070]; CS (IntAct/BioGRID) [PMID 30021884, 32877691, 34079125]; CTH (BioGRID) [PMID 26344197]; CTNNB1 (BioGRID) [PMID 27684187]; CUL3 (BioGRID) [PMID 35563538]; DBI (BioGRID) [PMID 26344197]; DCK (BioGRID) [PMID 22863883]; DDRGK1 (BioGRID) [PMID 32807901].
HSPE1 interacts with DDX39B (BioGRID) [PMID 24981860]; DOCK8 (IntAct/BioGRID) [PMID 32203420]; DSTN (BioGRID) [PMID 26344197]; DSTYK (IntAct/BioGRID) [PMID 17353931]; E2F1 (BIND) [PMID 12808131]; EEF1A1 (IntAct/BioGRID/HPRD) [PMID 16169070]; ENO1 (BioGRID) [PMID 24981860]; ENO2 (BioGRID) [PMID 26344197]; ENO3 (BioGRID) [PMID 26344197]; EPB41 (IntAct) [PMID 17353931]; ERBB4 (IntAct/BioGRID) [PMID 30021884]; ERG28 (IntAct/BioGRID/HPRD) [PMID 16169070]; ESD (BioGRID) [PMID 26344197]; ESR1 (BioGRID) [PMID 27483141]; ETFB (HPRD) [PMID 18319262]; EWSR1 (BioGRID) [PMID 24999758]; EXD2 (BioGRID) [PMID 32877691]; EZH2 (BioGRID) [PMID 36517590]; EZR (BioGRID) [PMID 26344197]; FABP5 (BioGRID) [PMID 26344197]; FASTKD5 (BioGRID) [PMID 32877691]; FBXL19 (IntAct/BioGRID) [PMID 24981860]; FBXO11 (IntAct) [PMID 17353931]; FDXR (HPRD) [PMID 18319262]; FHIP1B (IntAct) [PMID 34882091].
HSPE1 interacts with FHIP2A (IntAct) [PMID 34882091]; FHIP2B (IntAct) [PMID 34882091]; FHIT (HPRD) [PMID 18319262]; FKBP1A (BioGRID) [PMID 26344197]; FN1 (BioGRID) [PMID 19738201]; FOXRED1 (BioGRID) [PMID 25678554]; FTSJ1 (IntAct) [PMID 17353931]; GABARAP (IntAct) [PMID 20562859]; GABARAPL1 (IntAct) [PMID 20562859]; GABARAPL2 (IntAct) [PMID 20562859]; GABRE (IntAct/BioGRID) [PMID 30021884]; GATD3 (BioGRID) [PMID 32877691]; GBP2 (IntAct/BioGRID/HPRD) [PMID 16169070]; GCNT2P1 (BioGRID) [PMID 26344197]; GFM1 (BioGRID) [PMID 32877691]; GLO1 (BioGRID) [PMID 26344197]; GOT1 (BioGRID) [PMID 26344197]; GPX4 (BioGRID) [PMID 26344197]; GRHPR (BioGRID) [PMID 26344197]; GSTO1 (BioGRID) [PMID 26344197]; HAGH (BioGRID) [PMID 26344197]; HEXIM1 (BioGRID) [PMID 29845934]; HINT1 (BioGRID) [PMID 26344197]; HINT2 (BioGRID) [PMID 32877691]; HLA-B (IntAct) [PMID 17353931].
HSPE1 interacts with HNF4A (BIND) [PMID 14988562]; HNRNPA1 (BioGRID) [PMID 24981860]; HSD17B10 (IntAct/BioGRID) [PMID 29128334]; HSP90AA1 (BioGRID) [PMID 26344197]; HSP90AB1 (BioGRID) [PMID 26344197]; HSPA1A (BioGRID) [PMID 32687490]; HSPA1B (BioGRID) [PMID 32687490]; HSPA4 (BioGRID) [PMID 26344197]; HSPA4L (BioGRID) [PMID 26344197]; HSPA7 (BioGRID) [PMID 32687490]; HSPA9 (BioGRID) [PMID 22939629]; HSPD1 (IntAct/BioGRID/HPRD) [PMID 10205158, 11050098, 12387818, 14717702, 18319262, 22939629 and 2 more]; HSPH1 (BioGRID) [PMID 26344197]; IDH1 (BioGRID) [PMID 22863883]; IFI44L (IntAct) [PMID 30833792]; IKBKE (IntAct) [PMID 17353931]; ILK (IntAct) [PMID 17353931]; IMMP1L (IntAct/BioGRID) [PMID 31617661]; IMMP2L (IntAct/BioGRID) [PMID 31617661]; IMPA2 (BioGRID) [PMID 26344197]; INSR (BioGRID) [PMID 35384245]; IRF8 (IntAct/BioGRID) [PMID 30021884]; IRF9 (HPRD) [PMID 16169070]; ITGA4 (BioGRID) [PMID 22623428]; ITSN1 (BioGRID) [PMID 32203420].
HSPE1 interacts with JMY (IntAct/BioGRID) [PMID 30021884]; LARP7 (BioGRID) [PMID 26725010]; LASP1 (BioGRID) [PMID 26344197]; LINC00632 (BioGRID) [PMID 36527092]; LINC02693 (IntAct/BioGRID) [PMID 30021884]; LONP1 (BioGRID) [PMID 32877691]; LRIF1 (BioGRID/HPRD) [PMID 16169070]; LYPLA2 (BioGRID) [PMID 33961781]; MAP2K7 (BioGRID) [PMID 26344197]; MAP3K7 (IntAct/BioGRID) [PMID 32707033]; MAPT (IntAct) [PMID 35063084]; MARCKS (BioGRID) [PMID 24981860]; MAX (BIND) [PMID 12808131]; MCF2L (IntAct/BioGRID) [PMID 30021884]; MCUR1 (BioGRID) [PMID 32877691]; MDH2 (BioGRID/HPRD) [PMID 18319262, 24981860, 32877691, 35831314]; METTL14 (IntAct/BioGRID) [PMID 29507755]; METTL17 (BioGRID) [PMID 32877691]; MIF (BioGRID) [PMID 24981860]; MKI67 (IntAct/BioGRID) [PMID 26949251]; MPG (IntAct) [PMID 17353931]; MPI (BioGRID) [PMID 22939629, 26344197]; MRPL11 (BioGRID) [PMID 32877691]; MSN (BioGRID) [PMID 26344197]; MSRA (BioGRID) [PMID 26344197].
HSPE1 interacts with MSX2 (BioGRID) [PMID 35356984]; MTERF3 (BioGRID) [PMID 32877691]; MTG2 (BioGRID) [PMID 32877691]; MTRES1 (BioGRID) [PMID 32877691]; MTRF1 (BioGRID) [PMID 32877691]; MTRF1L (BioGRID) [PMID 32877691]; MTRFR (BioGRID) [PMID 32877691]; MYC (BIND/BioGRID) [PMID 12808131, 35013218, 36424410]; MYCN (BioGRID) [PMID 35013218]; MYO9A (BioGRID) [PMID 32203420]; NEDD4 (IntAct/BioGRID) [PMID 24981860]; NEK7 (IntAct/BioGRID) [PMID 32707033]; NFATC4 (IntAct/BioGRID) [PMID 35140242]; NINL (BioGRID) [PMID 26485645]; NOXO1 (BioGRID) [PMID 33961781]; NTAQ1 (IntAct/BioGRID) [PMID 32296183]; OPTN (BioGRID) [PMID 33545068]; OTUB1 (IntAct) [PMID 26752685]; PAICS (BioGRID) [PMID 26344197]; PARL (IntAct/BioGRID) [PMID 31617661]; PCDH7 (BioGRID) [PMID 36762613]; PCK2 (BioGRID) [PMID 26344197]; PDHA1 (BioGRID) [PMID 34079125]; PDIA3 (BioGRID) [PMID 24981860]; PDIA4 (BioGRID) [PMID 24981860].
HSPE1 interacts with PDPR (IntAct/BioGRID) [PMID 30021884]; PEBP1 (IntAct/BioGRID) [PMID 26344197, 31980649]; PEPD (BioGRID) [PMID 26344197]; PFN1 (BioGRID) [PMID 24981860]; PGK1 (BioGRID) [PMID 24981860]; PGK2 (BioGRID) [PMID 26344197]; PGM2L1 (BioGRID) [PMID 26344197]; PGM5 (BioGRID) [PMID 26344197]; PHGDH (BioGRID) [PMID 26344197]; PHOSPHO1 (IntAct/BioGRID) [PMID 28330616]; PIN1 (BioGRID) [PMID 26344197]; PIR (BioGRID) [PMID 26344197]; PLS3 (BioGRID) [PMID 26344197]; PMPCA (BioGRID) [PMID 32877691]; PMPCB (BioGRID) [PMID 32877691]; PNPO (BioGRID) [PMID 26344197]; PPIA (BioGRID) [PMID 26344197]; PPIB (BioGRID) [PMID 24981860, 26344197]; PPIF (BioGRID) [PMID 26344197]; PRKCZ (IntAct/BioGRID) [PMID 32707033]; PRKN (BioGRID) [PMID 35987950]; PRPH2 (BioGRID) [PMID 33961781]; PSMD14 (BioGRID) [PMID 35530310]; PTMA (BioGRID) [PMID 24981860]; PTMS (BioGRID) [PMID 22863883, 24981860].
HSPE1 interacts with QDPR (BioGRID) [PMID 26344197]; RAC1 (IntAct/BioGRID) [PMID 31980649]; RBBP7 (BioGRID) [PMID 22863883]; RCN1 (BioGRID) [PMID 26344197]; RDX (BioGRID) [PMID 26344197]; RENBP (BioGRID) [PMID 33961781]; REST (BioGRID) [PMID 27976729]; RGN (BioGRID) [PMID 26344197]; RHOA (BioGRID) [PMID 31871319]; RHOG (BioGRID) [PMID 31871319]; RIF1 (IntAct) [PMID 16169070]; RPUSD3 (BioGRID) [PMID 32877691]; RTP5 (IntAct/BioGRID) [PMID 30021884]; SAT1 (IntAct/BioGRID/HPRD) [PMID 16169070]; SELENOM (IntAct/BioGRID) [PMID 32296183]; SH3GL3 (IntAct/BioGRID) [PMID 31980649]; SHMT1 (BioGRID) [PMID 26344197]; SHMT2 (BioGRID) [PMID 26344197]; SOAT1 (IntAct/BioGRID) [PMID 29128334]; SOD1 (IntAct/BioGRID) [PMID 24981860, 26344197, 29128334]; SOD2 (BioGRID) [PMID 26344197]; SOS2 (IntAct/BioGRID) [PMID 32203420]; SOX2 (IntAct/BioGRID) [PMID 35140242]; SPR (BioGRID) [PMID 26344197]; SSBP1 (BioGRID) [PMID 32877691].
HSPE1 interacts with STIP1 (BioGRID) [PMID 26344197]; STK3 (BioGRID) [PMID 21988832]; STMN1 (BioGRID) [PMID 24981860]; STRN3 (IntAct/BioGRID) [PMID 26496610]; SUMO2 (BioGRID) [PMID 24981860]; SYDE1 (BioGRID) [PMID 32203420]; SYNC (IntAct/BioGRID) [PMID 30021884]; TAF1 (BIND) [PMID 12808131]; TAGLN (BioGRID) [PMID 26344197]; TAGLN2 (BioGRID) [PMID 26344197]; TAGLN3 (BioGRID) [PMID 26344197]; TALDO1 (BioGRID) [PMID 22863883]; TAX1BP1 (BioGRID) [PMID 33545068]; TBRG4 (BioGRID) [PMID 32877691]; THOP1 (BioGRID) [PMID 22863883]; TKT (BioGRID) [PMID 26344197]; TLE1 (IntAct/BioGRID/HPRD) [PMID 16169070]; TLX3 (IntAct/BioGRID) [PMID 35140242]; TNFRSF10D (IntAct) [PMID 17353931]; TNFRSF14 (IntAct) [PMID 17353931]; TNIP2 (BioGRID) [PMID 27609421]; TP53 (BioGRID) [PMID 32807901]; TPI1 (BioGRID) [PMID 24981860, 31536960]; TRAF6 (IntAct) [PMID 17353931]; TRAP1 (BioGRID) [PMID 34079125].
HSPE1 interacts with TRIM24 (IntAct/BioGRID) [PMID 24981860]; TRIM67 (BioGRID) [PMID 36215168]; TRMT61B (IntAct/BioGRID) [PMID 29568061]; TRUB2 (BioGRID) [PMID 32877691]; TSFM (BioGRID) [PMID 32877691]; TTN (IntAct/BioGRID) [PMID 30021884]; TUFM (BioGRID) [PMID 32877691]; TXN (BioGRID) [PMID 26344197]; U2AF2 (BioGRID) [PMID 26641092]; UBA5 (IntAct/BioGRID) [PMID 26496610]; UBE2L3 (BioGRID) [PMID 26344197]; UBE2M (BioGRID) [PMID 28581483]; UFM1 (BioGRID) [PMID 26344197]; UGP2 (BioGRID) [PMID 26344197]; UNC119 (IntAct/BioGRID/HPRD) [PMID 16169070]; UNK (BioGRID) [PMID 25737280]; VCAM1 (IntAct/BioGRID) [PMID 19738201, 22623428]; VCL (BIND) [PMID 15163412]; VCP (BioGRID) [PMID 23383273]; VHL (IntAct) [PMID 17353931]; VIRMA (BioGRID) [PMID 29507755]; VWA8 (BioGRID) [PMID 32877691]; WDR1 (BioGRID) [PMID 22863883, 26344197]; WDR5 (BioGRID) [PMID 33022573]; ZC3H18 (BioGRID) [PMID 29298432].
HSPE1 interacts with ZDHHC5 (IntAct) [PMID 31402609]; ZFP36L2 (BioGRID) [PMID 29449217]; ZHX1 (IntAct/BioGRID) [PMID 16169070]; ZRANB1 (BioGRID) [PMID 35944360].